Organism: Saccharomyces cerevisiae S288C
Source: Saccharomyces Genome Database phenotype annotations

Genes whose perturbation gives this phenotype (4):
- OCA1 (putative tyrosine protein phosphatase OCA1): null, classical genetics, sensitive to 0.2 mM linoleic acid hydroperoxide (LoaOOH) on plates; reduced ability to grow in the p PMID:11408586; null, classical genetics PMID:12912987
- OCA2 (Oca2p): null, classical genetics PMID:12912987
- SIW14 (putative tyrosine protein phosphatase SIW14): null, classical genetics PMID:12912987
- SLT2 (mitogen-activated serine/threonine-protein kinase SLT2): null, classical genetics PMID:12912987

Phenotype: resistance to chemicals: decreased (linoleic acid hydroperoxide)
Parent terms: is a resistance to chemicals: decreased
